# RP11-568A7.2

Organism: Homo sapiens
Source: miEAA, NPInter mature

microRNAs (3):
- hsa-miR-324-3p
- hsa-miR-1306-3p
- hsa-miR-216a-3p
